# activin receptor complex

Organism: Rattus norvegicus
Source: Gene Ontology annotations
Aspect: cellular component
Evidence codes: IBA biological aspect of ancestor; IDA direct assay; ISO sequence orthology

A protein complex that acts as an activin receptor. Heterodimeric activin receptors, comprising one Type I activin receptor and one Type II receptor polypeptide, and heterotrimeric receptors have been observed.

Genes annotated directly (3):
- Acvr1 (activin A receptor type 1): part of, IDA PMID:8248234; ISO
- Acvr1b (activin A receptor type 1B): part of, IBA; ISO
- Acvr1c (activin A receptor type 1C): part of, IDA PMID:15196700; IBA; ISO

Genes annotated directly: part of, IBA (4):
Tgfbr2 Tgfbr1 Acvr2b Acvr2a

Identifier: GO:0048179
Parent terms: is a plasma membrane signaling receptor complex; is a serine/threonine protein kinase complex
